Organism: Homo sapiens
Source: Probes & Drugs

Targets (11):
- CA14 (carbonic anhydrase 14): biochemical pActivity 5.07
- CA2 (carbonic anhydrase 2): biochemical pActivity 4.54
- CA7 (carbonic anhydrase 7): biochemical pActivity 5.15
- CA5B (carbonic anhydrase 5B): biochemical pActivity 5.07
- CA5A (carbonic anhydrase 5A): biochemical pActivity 4.26
- CA1 (carbonic anhydrase 1): biochemical pActivity 4.64
- CA12 (carbonic anhydrase 12): biochemical pActivity 5.12
- CA15: biochemical pActivity 5.13
- CA6 (carbonic anhydrase 6): biochemical pActivity 5.13
- CA9 (carbonic anhydrase 9): biochemical pActivity 5.09
- CA13 (carbonic anhydrase 13): biochemical pActivity 5.18

Compound: PD183179
